Organism: Xenopus tropicalis
Source: Gene Ontology annotations
Aspect: biological process
Evidence codes: IBA biological aspect of ancestor

Genes annotated directly (2):
- arcn1 (archain 1): involved in, IBA
- arhgap21 (Rho GTPase activating protein 21): involved in, IBA

Further genes annotated to more specific terms (1):
- tbccd1 (TBCC domain containing 1)

GO term: Golgi localization
Any process in which the Golgi is transported to, and/or maintained in, a specific location within the cell.
Identifier: GO:0051645
Synonyms: establishment and maintenance of Golgi localization; Golgi apparatus localization; Golgi body localization; Golgi localisation
Parent terms: is a organelle localization
Child terms with annotated genes: maintenance of Golgi location (1)
